Gene list: axon (GO:0030424)
Species: Caenorhabditis elegans
Database: WormEnrichr library Coexpression Predicted GO Cellular Component 2018
Set type: genes predicted for the term from their co-expression with genes already linked to it

Genes (200):
abts-1, abts-3, acc-4, acr-12, acr-19, acr-2, amt-2, amt-3, apa-2, avr-14, B0198.3, bam-2, ben-1, C09G1.4, cal-4, camt-1, casy-1, cccp-1, cdk-14, cdkl-1, ceh-14, ceh-17, ceh-24, cfi-1, cha-1,
che-12, che-2, che-3, cho-1, ckk-1, clh-2, cmk-1, ctbp-1, cwp-5, daf-19, daf-3, daf-38, daf-5, dat-1, dgk-1, dop-1, dop-2, dop-3, dop-5, dop-6, dyc-1, dyn-1, egl-2, egl-21, egl-23,
egl-3, egl-30, egl-36, egl-47, exc-7, feh-1, gar-1, gar-2, gar-3, gcy-18, gcy-8, glc-3, glc-4, glr-1, gnrr-4, gpa-2, gpa-3, gpa-7, hda-4, hif-1, hlh-30, ida-1, inpp-1, ins-1, jac-1,
jnk-1, K09E9.4, K11H12.9, kin-2, kin-29, klc-2, klp-13, klp-4, klu-1, klu-2, lad-2, ldb-1, lev-10, lfi-1, lgc-30, lgc-37, lgc-38, lgc-39, lgc-4, lgc-41, lgc-46, lgc-50, lgc-55, lgc-56, lgc-57,
lgc-58, lim-4, lim-9, lin-14, lite-1, lron-14, mapk-15, mec-17, mec-4, mec-7, mgl-2, mgl-3, mod-1, mpz-1, ncx-4, ncx-5, nhr-6, nlg-1, nmr-1, npr-1, npr-16, npr-18, npr-24, npr-27, npr-28,
npr-3, npr-4, odr-10, pag-3, pcdr-1, pef-1, plx-2, ptl-1, ptp-1, qui-1, rab-3, rig-3, rpm-1, sad-1, saeg-1, scd-2, seb-3, sem-4, ser-2, ser-3, ser-4, ser-7, shw-1, shw-3, slo-2,
sma-9, sng-1, sol-1, ssu-1, sta-1, sulp-1, svh-5, syg-1, tax-6, tba-5, tbc-16, tbc-8, tmc-1, trk-1, trp-1, trp-2, tsp-7, twk-17, twk-29, twk-30, twk-39, twk-43, twk-7, tyra-2, tyra-3,
ubc-17, ubc-21, unc-1, unc-10, unc-103, unc-104, unc-119, unc-16, unc-17, unc-18, unc-25, unc-30, unc-31, unc-46, unc-49, unc-51, unc-58, unc-64, unc-73, unc-77, unc-79, unc-80, unc-86, zag-1, zfh-2
